# ZNF747

Organism: Homo sapiens
Source: miEAA, miRTarBase mature

microRNAs (75):
- hsa-miR-4755-5p
- hsa-miR-6741-5p
- hsa-miR-623
- hsa-miR-4701-3p
- hsa-miR-501-5p
- hsa-miR-193b-5p
- hsa-miR-6516-5p
- hsa-miR-4720-5p
- hsa-miR-890
- hsa-miR-4483
- hsa-miR-4785
- hsa-miR-6747-3p
- hsa-miR-5006-3p
- hsa-miR-455-3p
- hsa-miR-6499-3p
- hsa-miR-362-5p
- hsa-miR-5588-5p
- hsa-miR-411-5p
- hsa-miR-211-5p
- hsa-miR-6893-5p
- hsa-miR-4722-3p
- hsa-miR-676-3p
- hsa-miR-6832-5p
- hsa-miR-335-5p
- hsa-miR-940
- hsa-miR-4799-3p
- hsa-miR-22-5p
- hsa-miR-197-3p
- hsa-miR-4778-3p
- hsa-miR-4659b-3p
- hsa-miR-495-5p
- hsa-miR-508-5p
- hsa-miR-4649-3p
- hsa-miR-4659a-3p
- hsa-miR-6875-3p
- hsa-miR-3713
- hsa-miR-4722-5p
- hsa-miR-3190-3p
- hsa-miR-1303
- hsa-miR-6851-5p
- hsa-miR-624-3p
- hsa-miR-6832-3p
- hsa-miR-4684-5p
- hsa-miR-500b-5p
- hsa-miR-483-5p
- hsa-miR-6727-3p
- hsa-miR-4768-3p
- hsa-miR-5690
- hsa-miR-665
- hsa-miR-2355-3p
- hsa-miR-1827
- hsa-miR-6808-5p
- hsa-miR-6736-5p
- hsa-miR-204-5p
- hsa-miR-6844
- hsa-miR-363-5p
- hsa-miR-324-5p
- hsa-miR-942-5p
- hsa-miR-3174
- hsa-miR-1262
- hsa-miR-1293
- hsa-miR-4777-3p
- hsa-miR-6745
- hsa-miR-20a-3p
- hsa-miR-6134
- hsa-miR-6766-5p
- hsa-miR-7160-5p
- hsa-miR-2682-3p
- hsa-miR-4716-5p
- hsa-miR-1256
- hsa-miR-6756-5p
- hsa-miR-181b-5p
- hsa-miR-3689d
- hsa-miR-6781-3p
- hsa-miR-570-3p
